# ribosome assembly

Organism: Sus scrofa
Source: Gene Ontology annotations
Aspect: biological process
Evidence codes: IEA electronic annotation

The aggregation, arrangement and bonding together of the mature ribosome and of its subunits.

Genes annotated directly (3):
- EIF5B (eukaryotic translation initiation factor 5B): involved in, IEA
- DHX37 (DEAH-box helicase 37): involved in, IEA
- NIP7 (nucleolar pre-rRNA processing protein NIP7): involved in, IEA

Further genes annotated to more specific terms (49):
- NOP2 (NOP2 nucleolar protein)
- NOP53 (NOP53 ribosome biogenesis factor)
- RPSA (ribosomal protein SA)
- MRM3 (mitochondrial rRNA methyltransferase 3)
- RPS14 (ribosomal protein S14)
- FASTKD2 (FAST kinase domains 2)
- A0A8W4F8G1
- XRCC5 (X-ray repair cross complementing 5)
- EIF6 (eukaryotic translation initiation factor 6)
- DDX28 (DEAD-box helicase 28)
- LOC100626988 (nitric oxide-associated protein 1)
- RCC1L (RCC1 like)
- A0A8W4FLW0
- MTG1 (mitochondrial ribosome associated GTPase 1)
- RPL5 (ribosomal protein L5)
- EFL1 (elongation factor like GTPase 1)
- A0A5G2QJQ4
- TFB1M (transcription factor B1, mitochondrial)
- PRKDC (protein kinase, DNA-activated, catalytic subunit)
- RPS28 (ribosomal protein S28)
- SBDS (SBDS ribosome maturation factor)
- MDN1 (midasin AAA ATPase 1)
- BRIX1 (biogenesis of ribosomes BRX1)
- RRP7A (ribosomal RNA processing 7 homolog A)
- DDX3X (DEAD-box helicase 3 X-linked)
- ZNF574 (zinc finger protein 574)
- GTPBP10 (GTP binding protein 10)
- RRS1 (ribosome biogenesis regulator 1 homolog)
- BOP1 (BOP1 ribosomal biogenesis factor)
- NSUN4 (NOP2/Sun RNA methyltransferase 4)
- MPV17L2 (MPV17 mitochondrial inner membrane protein like 2)
- ABT1 (activator of basal transcription 1)
- PASK (PAS domain containing serine/threonine kinase)
- MRPS2 (mitochondrial ribosomal protein S2)
- MRM2 (mitochondrial rRNA methyltransferase 2)
- METTL17 (methyltransferase like 17)
- ERAL1 (Era like 12S mitochondrial rRNA chaperone 1)
- PWP2 (PWP2 small subunit processome component)
- METTL15 (methyltransferase like 15)
- MRTO4 (MRT4 homolog, ribosome maturation factor)
- NGRN (neugrin, neurite outgrowth associated)
- TUFM (Tu translation elongation factor, mitochondrial)
- NSUN2 (NOP2/Sun RNA methyltransferase 2)
- NDUFAB1 (NADH:ubiquinone oxidoreductase subunit AB1)
- MALSU1 (mitochondrial assembly of ribosomal large subunit 1)
- TTLL13 (tubulin tyrosine ligase like 13)
- DHX30 (DExH-box helicase 30)
- RPF2 (ribosome production factor 2 homolog)
- MTG2 (mitochondrial ribosome associated GTPase 2)

Identifier: GO:0042255
Parent terms: is a membraneless organelle assembly; part of ribosome biogenesis
Child terms with annotated genes: ribosomal large subunit assembly (26); ribosomal small subunit assembly (15); cytosolic ribosome assembly (8); mitochondrial ribosome assembly (25)
